Organism: Homo sapiens
Source: TFLink, small- and large-scale evidence

Targets (30):
CRAMP1 ENC1 F12 FSHB GRK6 H1-4 H2AC11 H2AC4 H2BC15 H2BC17 H2BC4 H2BC5 H2BC9 H3-3A H3C1 HMGN4 HOXA9 HOXB8 IFT140 MSL2 PCDH1 RBBP8 SETD9 SLC7A11 TMEM62
TNRC18 TOP2A TRIM7 UNC45A ZFP62

Transcription factor: LHX3 (LIM homeobox 3)
